PQLC1
Homo sapiens, miEAA, miRTarBase mature

microRNAs (34):
hsa-miR-1911-3p, hsa-miR-188-3p, hsa-miR-194-3p, hsa-miR-6819-5p, hsa-miR-4645-5p, hsa-miR-6749-3p, hsa-miR-4692, hsa-miR-6847-5p, hsa-miR-4286, hsa-miR-6511a-5p, hsa-miR-6737-5p, hsa-miR-4673, hsa-miR-4323, hsa-miR-6846-3p, hsa-miR-6742-5p, hsa-miR-342-5p, hsa-miR-4687-5p, hsa-miR-4433a-5p, hsa-miR-1296-3p, hsa-miR-3919, hsa-miR-6840-5p, hsa-miR-6812-5p, hsa-miR-4746-5p, hsa-miR-6747-5p, hsa-miR-4512,
hsa-miR-1910-3p, hsa-miR-4664-5p, hsa-miR-4651, hsa-miR-608, hsa-miR-6760-3p, hsa-miR-4514, hsa-miR-4257, hsa-miR-4290, hsa-miR-5196-3p
